spleen
Homo sapiens, Harmonizome dataset TISSUES Text-mining Tissue Protein Expression Evidence Scores

A highly vascular ductless organ that is located in the left abdominal region near the stomach or intestine of most vertebrates and is concerned with final destruction of red blood cells, filtration and storage of blood, and production of lymphocytes. (BRENDA Tissue and Enzyme Source Ontology, BTO_0001281)

Set type: tissue
Association: protein-tissue associations from automated text-mining of biomedical literature
Measurement: association by text-mining

Genes (1826):
CD4, CD86, CD83, CD40, CD80, IL2, CSF2, FOXP3, CD209, THY1, HLA-B, TLR9, IL4, TNF, CCR7, CD40LG, IFNA1, TLR4, TLR7, CD79A, ITGAM, TLR2, IL10, CD276, MYD88,
FLT3, CCL21, CD34, TLR3, CD1C, ALB, LY75, CCL19, ICAM3, IL1B, OSTC, CTLA4, IDO1, FTH1, ICAM1, CLEC4C, CCR5, ITGAE, TGFB1, CD19, MRC1, CD69, DCT, CD1D, CD5,
CD68, IL6, TSLP, TSPO, FTL, HLA-A, LAMP3, PRF1, CXCL10, NELFCD, GBA1, IRF7, CD44, CCR6, CCL20, ACP3, TBX21, PTPRC, IL1A, CCL3, FASLG, NCAM1, LYZ, PMEL, GZMB,
CCL2, IL3, FER, MOG, CD207, RELB, CCL13, CCL17, CCL22, TRAC, TNFSF13B, HLA-C, RIGI, CXCR3, CCR2, CLEC4M, IL17A, TLR8, IL23A, STAT3, STAT1, CXCL9, MBP, RAG2, TLR5,
CD1B, IRF3, ALPG, ALPP, ALPL, CCL5, LMNA, CTSS, IL5, GATA3, TNFSF4, TLR1, CTSC, H2AC20, PDCD1LG2, H2AC18, H2AC19, TNFRSF1A, SIRPA, GLB1, TNFSF9, IL2RA, INS, ITGAL, HMGB1,
RAG1, CSN1S1, THPO, HLA-E, HSPA4, CXCL12, IL18, NOD2, CD27, REL, CD33, IL12B, IFNG, CD38, BATF3, IL7R, STAT6, CD163, MAGEA3, PRNP, CD70, HSPD1, SELL, CCL4, LTA,
TNFRSF18, CXCL13, GOT1, TF, MLANA, FSCN3, FSCN1, CARD17P, TNFSF10, GOT2, JAK2, CLEC6A, FSCN2, SOD2, SYK, IGHV3-30, LTBR, LAMP1, HAMP, TFRC, CCR1, VCAM1, STAT4, TYROBP, CXCR5,
IL15, TG, CD58, IL7, TRIAP1, CLEC4A, IRF1, CTSD, HLA-DRB1, CLEC9A, ANXA5, MUC1, ITGA4, MX1, KLRB1, CSF1R, RARRES2, APOE, B2M, CX3CR1, ERVW-1, CD22, PNP, SCARB2, CD36,
TP53, CD8A, CMKLR1, HSP90B1, KITLG, NLRP3, MADCAM1, ADA, CRLF2, IFNAR2, CAT, CALR, CTSB, FN1, BCR, CCL18, GJB6, SRC, SCARB1, MPO, DHDH, CR1, MDC1, FCGR2B, KLRK1,
F8, IRF5, EDA, AKT1, NOS2, KLRA1P, CIITA, AFF2, LY96, EPO, IFNB1, IRF4, DNTT, MARCHF1, LCK, GPX1, ERBB2, NFKBIA, ACKR1, AHR, GPX4, RBP3, MIF, GPX5, POMC,
CASP3, ARG1, HLA-DPB1, CXCL1, HBA1, NCR1, HBA2, ADAM22, TYR, GUSB, CCR3, TLR6, CP, RDH11, RNASEH2A, CTSE, XCR1, GYPC, PRSS3, NRP1, ICOSLG, LAG3, TCHH, CLEC7A, B3GAT1,
HMOX1, S100A9, LTF, LILRB4, NOD1, CD48, CHIT1, BTK, C3, CCND1, CARD9, SOCS3, MMP9, BTLA, CD200, LTB, IRF8, CD47, IL13, ACTG1, LYN, TNFRSF1B, IGF1, IFNAR1, SPG7,
NBPF10, FCGR1A, SAA1, SOCS1, PGM3, CD46, TRAF6, SGPL1, CXCL2, TICAM1, IL21, MBTPS1, CXCL11, TNFSF11, RELA, BCL6, MGAM, HLA-G, PTGS2, RP9, UNC93B1, ACTB, EPOR, GSTA2, MTOR,
IFNA2, PSMB10, C5AR1, CD200R1, GSTA3, GSTA4, GSTA1, LGALS1, CXCR4, F2, FUT4, SST, AICDA, IGLV7-43, TNFSF18, HDC, PTPN11, CTSL, SLAMF1, BST2, LILRA6, PDCD1, HSP90AA1, LGALS3, TIMD4,
JAK1, AFP, PPARG, JUN, ICAM2, IL27, CD7, IL1RN, STK16, CD274, APCS, S1PR1, TNFRSF11B, CENPV, HMGA2, SAMHD1, PAX5, DNAH8, AIRE, NAAA, VEGFA, CCR8, VIP, CD8B, FOLH1,
CTSA, GGT1, CRP, HDAC11, KRAS, ITGAX, CCL8, IL12RB1, TIPARP, CCL7, C3AR1, DLL1, TCL1A, NT5E, TMPO, SAG, NOTCH1, BCL2L1, ITGA2, PPBP, CD9, NBPF8, CXCR6, DNASE2, JAK3,
TIA1, CD79B, CASP8, STING1, CXCL16, BIRC5, GZMA, CDH1, CD24, EBI3, CD1A, DECR1, NSL1, MPL, IL1R1, WT1, SMUG1, ISG15, CXCL8, SPTA1, LPO, CXCR2, LDLR, PCNA, NR3C1,
HRH4, NFAT5, LILRA4, MGAT4C, FBXO8, HBEGF, RGMA, IL22, VIL1, WAS, CLEC10A, CDR2, KLRC1, CAMP, SELP, LUM, TNFRSF13C, MAVS, BAX, ABL1, IFNA21, PLA2G1B, STAT2, IFNA17, LYVE1,
SLC11A1, CD81, HRAS, PFN2, THBD, NPS, CCL1, SP6, IL2RG, CD72, CISH, CLEC3A, CNR1, SEPTIN4, CSF3, VDR, APOBEC3G, IFNGR1, SELE, FLT1, CCL25, CLEC2B, TAT, FOS, NPY,
LGALS9, SPIB, STAB2, TNFRSF14, CCL11, IFNL1, PFN1, CD74, NT5C, TREM1, SPP1, HIF3A, CX3CL1, PTPRD, CALCA, TAPBP, PFN4, TNFSF8, TICAM2, TAC1, CSF1, ALYREF, CDR1, SIGLEC10, SLC5A8,
RBPJ, JAG1, SH2D1A, PARP1, TERT, ID2, YME1L1, MFGE8, ISG20, PTPN12, GNLY, VWF, KLRG1, CD63, LEP, DCLK3, FCGRT, GPI, DPP4, ITGA5, GLA, XCL1, ESR1, PRL, ZNF185,
ADRA1B, SPI1, IL27RA, CD84, KLRD1, CD101, GCG, AOC3, DEFB4A, HP, LITAF, TIRAP, PDPN, CD247, MYO1G, BATF, MAGIX, HPR, CD55, CD180, TSHR, CD1E, LILRB2, AK5, TMSB4X,
NGF, CLPS, GP2, GAD2, ITGB2, PAX2, SELPLG, GABARAP, TXN, SHKBP1, LAMP2, FCER1G, HFE, ACE, GAPDH, CXCL14, H2BC6, H2BC10, IRAK1, TYK2, CCRL2, GSR, FRY, F3, CXCR1,
SERPINA5, SERPINB6, IL11, H2BC8, ZBTB46, CNPY3, RIPK2, ODC1, POLI, LGALS7, PTGER4, TCF4, IRAK3, SLC17A5, RAC3, AQR, P2RX7, CLEC4G, RNASE1, FLT3LG, CTSH, CSF2RA, KLK3, CLEC4E, SAA2,
RAC1, S100A8, HLA-DMA, IRAK4, KNG1, VAV1, CORT, LILRB1, IL33, LPAL2, NPB, RAF1, FCER1A, ACHE, MERTK, DCSTAMP, SLC40A1, CD226, FCER2, MAPK8, PSMA7, IGHV4-39, ITGB3, ADRA1A, EGFR,
APEH, OAT, HSPA8, TRIM21, MMP2, ITGAD, HRH2, MYB, CRH, FGL2, ELANE, PTH, CEACAM6, ANK1, LAIR1, MARCO, CDSN, IL16, NLRC4, DLL4, BCHE, LY9, CDC42, TNFRSF6B, IRF2,
XRCC6, PRTN3, PPARGC1B, CCL4L2, RORC, NPTN, IL32, TRAF1, S1PR4, CCL4L1, G6PD, ATP2C1, TNFSF15, PKM, IL6R, IRF6, IGHV5-51, SLC6A7, LTB4R, PGK1, SP9, H2BC7, H2BC4, CALM3, CALM2,
FYN, PLG, CALM1, HDAC9, IFT122, TNFRSF11A, SMPD1, BCL2L11, IDUA, NDUFA5, PDXK, CDKN2A, CYP1A1, TSC22D3, MAF, PRKN, GGT2P, FCGR2A, HYOU1, IFNL2, ALDH1A2, AIF1, SIGIRR, PTGDR2, ENO2,
IGHE, MRAP, KLHL27, XIAP, CD59, PIGA, ITGA2B, MBL2, BCL2, CR2, SFTPD, EOMES, IDS, SIGLEC14, FPR3, SIGLEC7, TLR10, AHCY, ART1, TFPI, SMARCA2, PGM1, CTSG, TNFSF14, PROM1,
TFDP3, CTRL, REV1, UBTD2, PPIG, G6PC2, DCK, PALLD, MSR1, SERPINA2, PRKDC, CCL16, PKLR, MEFV, LILRP1, PTPN3, PCLAF, HAVCR1, CLEC12A, TRAF3, DSG3, PPARA, HPRT1, AKAP17A, S1PR3,
MIR146A, IL22RA2, AIM2, SPPL2A, CST4, CD52, AGER, SP100, NOTCH2, DOCK2, IL18BP, DHCR7, TH, CYP2B6, UGCG, CCL24, WARS1, PREB, NFATC1, SEMA4D, CCL27, TIMP1, CD3E, CEACAM8, NPC1,
MB, NGFR, FURIN, SHPK, LSS, CNTN5, PTGDS, TGFB2, GADD45B, ANXA1, DBH, JAG2, ASRGL1, ACKR3, MAPK14, IGH, CCL23, NOTCH2NLA, FPR1, IL10RA, TIGIT, FECH, DHODH, LATS1, SLC11A2,
SEMA4A, MET, NEU2, PF4, KDR, DLK1, CREB1, ADGRE1, RUNX3, FGR, CLEC2D, CD200R1L, ALAD, ACP5, CD5L, CAPNS1, RETNLB, CLECL1, EPCAM, APP, UCP2, MICA, PIDD1, C1QBP, HBE1,
JMJD6, PRAME, AR, AIMP1, GPR183, KRTAP1-3, SWAP70, CYLD, BCL10, TTR, MYC, TBK1, PDCL, MAPK3, KRTAP1-1, CD37, KLF10, AXL, HRH1, FPR2, GIMAP5, LEPR, LPA, ESAM, CXCL5,
SEBOX, PSAP, SLC15A4, OLR1, NFKB1, APOA1, ATG16L1, LPCAT1, TRAF5, IGHV3-9, MATK, PDSS1, CYP27B1, APOB, PHYH, CSF3R, TK1, DNASE1L3, SERPINA4, CYGB, CALCR, DNASE1, CNR2, DCPS, PNPT1,
CD93, P2RY11, PPAN-P2RY11, HSPA14, PLAU, TMSB10, MSLN, CPN1, GATA2, STAB1, MMP12, CCL15, CSTA, CADM1, HPSE, ABCA1, MECOM, ALCAM, CD6, PPIA, SOCS5, MAFB, FXYD5, ADSL, ALK,
LAP3, OSM, APOH, ATN1, CD82, ATM, H1-5, TOLLIP, NCCRP1, TRIM37, MCM8, HBB, CSN2, GMPS, DOCK5, FAM120B, SNHG12, XBP1, PLXNA1, FUT2, MDH1, CD244, STAG2, PIGR, AOAH,
CTSK, LSP1, DDX21, ABCB1, ICOS, HLA-DQB3, DDX41, TREM2, TYRO3, LOX, LPCAT2, PSEN2, C1R, CYSLTR2, CHGA, PDC, LIM2, THBS1, S1PR5, GPR68, PROS1, IRX2, IGFBP3, NPC2, F2RL1,
ACTA1, FBLL1, ADRA1D, HSPE1, FGF2, ADGRE5, CTSZ, GYPA, HLA-DRB4, EXO5, NKX2-3, IRGM, CRNN, IL4R, HDLBP, SLC3A2, GLS, EEA1, INPP5D, CYCS, RAE1, PLP1, CYTIP, LECT2, EIF2AK4,
PIK3CD, H3-7, RUNX1, RNASEL, TACR1, PTEN, DNMT3B, PGLYRP1, H3-3B, H3-3A, SOCS2, HEPH, SART1, HCK, BPI, DUT, PRLR, TUB, GFI1, GPR176, MDH2, ACRV1, C1QA, CFP, NFE2,
FAU, CEACAM5, NOG, NLRC5, SPTB, MCAM, NAGLU, NUDT13, GSTM2, NMS, TNFRSF8, ADGRE2, PTPRJ, PTHLH, POLR1D, CST3, PDGFRB, ANPEP, HVCN1, FADD, SPN, CDKN1A, IGSF6, CA2, ABCC1,
DEFB1, MS4A1, BMP4, TARP, ZFYVE9, SRY, PLA2G2A, TGFBR2, NRAS, DCANP1, RMND5A, STAT5A, TNFRSF9, RO60, RPS19BP1, MSMB, NCR3, IGHV1-2, RANGAP1, MMP10, FHOD1, CEACAM1, PLEK, GLS2, IRF9,
PI3, DDX19B, HPX, SORD, ADRB2, MELTF, MMP11, SCARF1, CIMIP1, CCR4, SERPINB1, B4GALNT1, SIGLEC8, HIF1A, CDA, SERPINC1, NEU4, LARS1, GPNMB, PTMS, EDN1, MC5R, SOS1, MIXL1, IFNL3,
SEC61A1, SAMSN1, CBL, XPNPEP1, TPT1, CD300E, ZC3H12A, PGR, PVR, UPP2, ASGR2, GCNT1, DCTN6, CHRFAM7A, LIG3, NOS3, TCF21, CXADR, PLCG1, S100A12, CHRDL2, SCAF11, FCN1, PDE4A, TKT,
TPP1, HPD, CD2AP, ALOX5, NFIL3, PLA2G10, CHN2, CRIP1, DHFR, PLA2G2D, SCN10A, SFTPB, RHBDD3, TCF3, ASGR1, PTGS1, RHD, MIR3187, DEFB103B, AK7, SLC4A1, FOXP2, ST8SIA2, ARHGAP9, RARA,
ADM, ANXA4, LDHA, HJV, AVIL, POU2AF1, NMU, SLK, STIL, MRPL1, H2BC26, H2BC18, IFIH1, H2BC9, TRIM16, PLCG2, PNMA2, RAB27A, H2BC5, RFXANK, IFITM1, VIPR1, SPIC, NAGK, LBP,
ITK, TLX1, CD300LF, IMPDH1, LAIR2, CANX, ALAS1, TANK, H2BC1, ARHGEF1, CLEC1A, TSN, ESR2, NARS1, PIGB, TRIM5, SIL1, UNK, EPX, MNX1, SIGLEC9, GP5, STX3, CXCL3, PTPN6,
MDM2, CASP10, SYP, ALOX15, GRB2, RNASE2, DYNC1I2, BCL3, F9, WAPL, UTY, NAA50, FYB1, XPA, NFKBIE, ST8SIA4, CPB1, NFATC2, CNOT2, LGMN, OPRM1, TNFRSF10B, HLA-DRB5, GCNT4, IGIP,
ARHGAP45, SERPINB9, PIGQ, CCDC125, PHB2, OR10A4, CDH5, IFI30, CDKN1B, FOXN1, TNFAIP2, TET2, GHR, CD2, MMD, FCN2, PIGT, EEF1A1, NRP2, MAPK1, AQP3, PTS, PDGFB, GZMK, PHF12,
GPC3, USP18, EVPL, SH2B3, SMAD2, HTRA1, CIAO1, GNAI2, ILF2, HSPG2, ITGA6, TYMS, KLF1, SGSH, TNC, FCRL4, ANP32B, ZHX2, SELENOW, CMA1, PSCA, TREML4, HCAR2, SLPI, IFNE,
LPL, MCF2, DPP7, IPO4, UROS, SMAD3, POR, SDC1, PER2, NCF1C, NT5DC3, TRIM10, KTN1, FHIP2B, NECTIN1, OASL, DGAT2L6, DNM2, HMMR, CASP9, CD53, SDC2, USF2, EPHA2, CA9,
GIMAP1, A3GALT2, AKAP13, NKX2-5, CMAHP, CAMKV, BSG, OGG1, GZMH, PTGES, FMN1, ADAMDEC1, DPT, ABCG1, PTGIR, BCKDHA, VPREB1, UGT1A1, NPPA, MAN2B1, BST1, CLEC1B, SP8, GAS6, DGUOK,
TPO, CD14, FGF1, NLRP1, TFR2, EEF1A1P6, USH2A, LRP5, TP63, CAV1, TNFAIP3, AKR1B1, CYP1B1, EBF1, FCGR3A, NAT9, NMT1, STEAP1, YY1, TYRP1, PPP3R1, NIT1, NCF1, ADAM19, ANTXR1,
TGFB3, IGF2, NECTIN2, SEMA6D, HK1, HECA, PLAT, CFLAR, GAST, RET, RHOB, CRYAA, EIF2AK3, KIR2DL1, KLF13, ABCA7, S100B, PLXNC1, RAB19, RETN, HMGB2, IL31, SELENOS, SDHD, C1QB,
HDAC7, ETS1, RPS19, ADORA3, RHCE, EZR, REN, ABO, DEFB103A, PAOX, SENP6, ARAF, EDNRA, UBE2H, MAGEB3, MMUT, GRN, IFNK, BCL11A, ADAM17, MAGEA6, FLG, LSR, UGT1A9, LCAT,
TGM2, CS, MYO9B, AHSG, UGT1A7, IGHJ2, TRIM56, IGKJ1, GCNT2, AMD1, CDK2, NLRP10, LCN2, CD3G, CD2BP2, FUT9, LILRA2, IL33R, FBL, GSS, UGT1A10, RGS1, ANXA2, UGT1A8, UGT1A5,
CCL26, RSAD2, MAOB, THNSL2, RIPK1, HOXD9, UGT1A4, LCE1E, MYBL1, PSME2, NAIP, STEAP4, IL10RB, ASNS, PGF, PDE4B, PLVAP, RB1, TAL1, SULT2A1, SNRPA, SMAD7, LSM2, DPP8, NANP,
PBX1, DOCK8, TMED1, RPSA, PLD4, ALLC, LY6E, UCP1, CSNK2B, RBM15, MAP2K3, IGLL1, SCGB1A1, PIM1, IL21R, JAM3, ARSH, CD28, VEGFC, HSPA9, GIMAP7, GFAP, KLF2, YBX1, MMP3,
GJA1, ICA1, IFIT3, BAG6, TNFRSF4, VCL, CYTH1, TOP1, MUC5B, COCH, AZI2, INSR, PDYN, MAP3K8, IL12RB2, SNRNP70, HMGCR, RADIL, GIMAP6, RRAGB, ARPP21, TSPAN1, REV3L, FOXG1, GIMAP4,
PPP1R18, PIM2, TGM4, ST6GALNAC1, MMP8, ADCY2, SCGB2A2, SLAMF6, MNT, KRT7, ABCB9, ANG, SLC15A3, EGR2, FLT4, FBXO16, TARS1, SKIC8, PTAFR, TNFRSF13B, MKI67, FEN1, PDE7A, LURAP1, GMFG,
NRROS, BMP6, CTSO, LEFTY2, TNFRSF25, RACK1, PADI3, SOX11, CRTAM, IGHG1, GNPTAB, ACP2, IL13RA2, LRRC32, MAGEC1, MTSS1, IRAK2, GPR162, XDH, NR5A1, TACSTD2, IL3RA, ATG5, MPG, PLSCR4,
TRAPPC10, SEMA7A, SIGLEC1, ZNF317, GALK1, PYGB, KPNB1, PROK2, IGFBP1, MMP7, CABIN1, HOXA9, PYGL, OCLN, DYRK1A, HM13, CETP, TPBG, GH1, MUC2, NPR1, TRIM44, STAT5B, XPO1, MFAP2,
TIMP2, MX2, SIRT1, HGF, RBMX2, SLURP1, LMAN1, GPR4, ICMT, KEL, PYGM, DHX58, CUX1, IL13RA1, MAL2, TAPBPL, EHF, ST3GAL4, GMFB, IL12A, ACOD1, PLAUR, CEMP1, KRT18, CHRNA4,
MSTN, PDE6D, LEAP2, IFNA13, RNASET2, F12, H2AX, NLRX1, BDNF, ZBTB16, DHX32, ENPEP, SRPX2, ZG16, ADCYAP1, GTPBP6, LGALS3BP, C5, HARS1, CDCA4, SPHK1, AKR1B15, GRP, UBD, HOXB8,
LILRA1, NEIL1, VAMP8, GM2A, SKIL, MAPKAPK2, APPL1, EDN3, DHX36, IFIT2, IL1RAP, NQO1, FOLR1, GIMAP8, VSTM1, SKAP1, S100A4, GUCY2C, TREX1, ZBP1, PTGDR, LAMP5, LENG9, HAND2, NFKBIZ,
DHX33, BTN2A2, HLA-DQB2, OAS3, IL15RA, IFNA6, SNX3, NFKBID, PILRA, CD300C, PASD1, PHF11, HLX, PDE4DIP, SLA, RHPN1, DCAF1, LYNX1, CD300A, LAT2, TMEM123, ITFG2, SLC1A6, BTN2A1, WDR5,
SCAND2P, ADGRE3, SUZ12, CAPSL, CXCL6, SNX5, PTPRG, NFKBIL1, SLFN13, MID1, RAET1G, SLAMF9, DHX15, EVI2B, SLAMF8, ACSS1, SSR1, DEPDC1, METTL14, PTX3, DEFB127, DNAJC28, SKA3, PPCDC, IL17RA,
FCRLA, HNRNPR, CUL4A, FCAMR, LAT, NSFL1C, RBBP5, AP1M1, SERF1A, SERF1B, CORIN, TCFL5, ATP5MC1, CDH10, TNNT1, NONO, ATAD2, SHARPIN, RCSD1, DEFB105B, GP1BA, KIR2DS4, PLP2, GPSM1, DOCK11,
GTPBP1, MREG, COTL1, IL19, SLFN5, OS9, SLC7A13, TEC, SERP1, MCOLN2, KIF20A, CLTA, MBD2, RBBP7, MTCH2, SSX2IP, RCOR2, SNRPD2, TMEM11, NKAIN2, CEP104, SPPL2B, SLC44A1, NECTIN4, HYAL3,
RCN1, IFNLR1, ACTR1B, SPHAR, RAPGEF6, SIGMAR1, NUF2, UBE2L6, HYI, PRKCE, MAN2C1, PCNX2, VTI1B, BLNK, IL23R, SLC35G5, PODN, ZNF17, SLC24A4, TUSC2, IFI44L, SKIDA1, PLA2G5, TUBAL3, UNC50,
HERC2, CA1, LY6K, LATS2, ARRB2, TSGA10, MADD, OAS2, STAC, IKBKE, MRPS11, GCLM, UBR1, RPL19, CLCF1, CDKL5, FCRLB, GCOM1, TAC4, SDC4, VSIG4, DUSP14, FCRL3, BDP1, NKTR,
CTR9, IFIT5, PAK5, FBXO3, SEMA3A, BANF1, SEPTIN10, XYLT1, DFFA, NXPH1, PLXNB2, IFI44, DSG1, DDX56, DPP9, SLC24A1, DHPS, PACSIN1, MAGEA1, TRAM1L1, TRAF4, RDH10, RRN3, IZUMO1R, ESX1,
EIF4EBP2, RIPK3, UBR3, UBE2G2, CYP4F3, APCDD1, TECR, XAGE1B, CRBN, PTPRCAP, APEX2, CYP24A1, HSPBP1, CTAG2, IKBKB, GPR148, CREBBP, DPP10, LTB4R2, CALHM6, TRPM1, ADGRG1, FGG, NFU1, C5AR2,
NOL6
